# CCND1

Organism: Homo sapiens
Source: Harmonizome dataset ChEA Transcription Factor Targets
Set type: transcription factor
Association: target gene-transcription factor associations from low-throughput or high-throughput transcription factor functional studies
Measurement: association by data aggregation

cyclin D1. The protein encoded by this gene belongs to the highly conserved cyclin family, whose members are characterized by a dramatic periodicity in protein abundance throughout the cell cycle. Cyclins function as regulators of CDK kinases. Different cyclins exhibit distinct expression and degradation patterns which contribute to the temporal coordination of each mitotic event. This cyclin forms a complex with and functions as a regulatory subunit of CDK4 or CDK6, whose activity is required for cell cycle G1/S transition. This protein has been shown to interact with tumor suppressor protein Rb and the expression of this gene is regulated positively by Rb. Mutations, amplification and overexpression of this gene, which alters cell cycle progression, are observed frequently in a variety of tumors and may contribute to tumorigenesis. [provided by RefSeq, Jul 2008] (NCBI Entrez Gene Database, 595)

Genes (2027):
AAAS, AAK1, AAMP, AASDHPPT, ABCA7, ABCB8, ABCC5, ABCD2, ABCE1, ABCF2, ABCF3, ABHD11, ABHD15, ABHD17A, ABHD17B, ABHD8, ABTB1, ABTB2, ACAA1, ACAD11, ACADSB, ACAT2, ACBD4, ACBD5, ACD,
ACER1, ACIN1, ACO2, ACOX1, ACP6, ACSL5, ACSS2, ACTB, ACTG1, ACTL6A, ACTN3, ACTR1A, ACTR6, ACTRT3, ACYP1, ADD3, ADI1, ADISSP, AFF1, AFF4, AFMID, AGBL5, AGFG2, AGO1, AGPAT1,
AGPAT4, AHCYL2, AHSA1, AIMP1, AIMP2, AIP, AIPL1, AJUBA, AK2, AKAP8, AKAP8L, AKR1E2, AKT1S1, ALDH18A1, ALDH2, ALDH6A1, ALDOA, ALG14, ALG2, ALKBH5, ALKBH6, ALMS1, AMMECR1L, AMZ2, ANAPC1,
ANAPC10, ANAPC13, ANAPC16, ANAPC5, ANKFY1, ANKRD16, ANKRD27, ANKRD34A, ANKRD40, ANKRD49, ANKRD54, ANKS3, ANKZF1, ANO6, ANP32A, ANP32E, AP1G2, AP1M1, AP2A1, AP2A2, AP3M2, AP4M1, APBB1, APBB3, APEH,
APH1B, APLF, APOO, APP, ARF4, ARHGAP1, ARHGAP17, ARHGAP19, ARHGAP26, ARHGEF3, ARID4B, ARID5B, ARL6IP6, ARMC5, ARMCX1, ARPC4, ARRDC4, ARSK, ASAP3, ASB1, ASGR1, ASH2L, ASIC4, ASPNAT, ASRGL1,
ASXL1, ASXL2, ATAD5, ATF7, ATF7IP, ATG101, ATG2A, ATG4A, ATG9A, ATM, ATOSB, ATP5F1B, ATP5F1D, ATP5MC1, ATP5MC2, ATP5MG, ATP5PO, ATP6V0D1, ATP6V1A, ATP6V1D, ATP6V1E1, ATP6V1F, ATPSCKMT, ATXN2L, ATXN7L2,
AUP1, AURKB, AXIN1, AXIN2, B3GALNT2, B3GALT4, B3GNT5, B4GALT1, BABAM2, BACC1, BAD, BAG4, BAG6, BAMBI, BANP, BAZ1B, BCAS3, BCKDHA, BCL11A, BCL11B, BCL2L11, BCL2L12, BCL7B, BCLAF1, BET1L,
BICD2, BIRC2, BIRC5, BIVM, BLCAP, BLM, BLOC1S6, BLZF1, BNIP3L, BORCS7, BPGM, BRCA1, BRD2, BRD8, BRD9, BRMS1L, BSDC1, BST2, BTD, BTF3L4, BTN2A2, BUD13, BYSL, C12orf57, C12orf60,
C14orf119, C16orf90, C1orf198, C1orf35, C1orf74, C2CD2L, C2CD3, C2orf76, C5orf52, C8orf33, C9orf43, C9orf50, C9orf78, C9orf85, CA5A, CAB39L, CACNB1, CACYBP, CADM1, CALCOCO1, CAMTA2, CAPN2, CAPNS1, CAPRIN1, CAPZA1,
CARF, CARS1, CASC3, CASKIN2, CBARP, CBLL1, CBR1, CBX3, CBX4, CCDC12, CCDC127, CCDC14, CCDC141, CCDC186, CCDC28B, CCDC40, CCDC47, CCDC77, CCDC9, CCHCR1, CCN1, CCND2, CCNG2, CCNI, CCNT1,
CCNT2, CCP110, CCT2, CCT3, CCT5, CCT6B, CCT7, CD164, CD2BP2, CDC123, CDC25A, CDC26, CDC42EP2, CDC42EP4, CDC42SE1, CDC5L, CDCA2, CDCA3, CDCA7, CDH11, CDK19, CDK2, CDK2AP1, CDK2AP2, CDK5,
CDK5R2, CDK8, CDKL3, CDNF, CDR2, CDS2, CENPA, CENPL, CENPN, CENPO, CENPP, CENPQ, CENPT, CEP57, CEP57L1, CEP85, CEP89, CEP95, CFAP300, CFAP69, CFAP74, CFL1, CGGBP1, CHCHD5, CHD4,
CHEK1, CHEK2, CHFR, CHID1, CHMP2A, CHMP7, CHTF18, CHTF8, CIART, CIC, CILK1, CISD1, CISH, CITED2, CKS1B, CKS2, CLCN2, CLEC11A, CLIC1, CLK4, CLP1, CLPP, CLPX, CLSPN, CMSS1,
CMTM3, CNKSR3, CNN2, CNN3, CNOT3, CNOT4, CNOT9, CNPY4, CNTNAP1, COA7, COL12A1, COL13A1, COL1A2, COL25A1, COMMD8, COPB2, COPE, COPG1, COPS3, COPS5, COPS7B, COPZ1, COQ8B, CORO1C, COX19,
COX20, COX6B2, CPSF4, CPT1C, CRABP2, CRB3, CREB3, CREB3L2, CREBZF, CRELD1, CRY1, CRYZL1, CSDE1, CSE1L, CSNK1D, CSNK1G3, CSNK2A1, CSNK2B, CTBP1, CTDNEP1, CTF1, CTNS, CWC15, CXCR4, CYB561A3,
CYB5R5, CYBC1, CYFIP1, CYP46A1, CYTH1, CYTH2, DAB1, DACH1, DACT1, DARS2, DAZAP1, DBI, DCAF11, DCAF17, DCAF7, DCK, DCPS, DCTN4, DCTN5, DCTPP1, DCUN1D2, DCUN1D4, DCXR, DDAH2, DDB1,
DDIT3, DDIT4, DDR1, DDT, DDX39A, DDX39B, DDX3X, DDX41, DDX42, DDX49, DDX5, DDX54, DEAF1, DEDD, DEDD2, DERL1, DERL2, DESI1, DIDO1, DLG4, DLL3, DNAAF10, DNAAF19, DNAJB11, DNAJB12,
DNAJC14, DNAJC17, DNAJC7, DNAL4, DNASE1L1, DNM2, DNMT1, DNPEP, DOLPP1, DPAGT1, DPF3, DPH5, DPP3, DRAXIN, DRC3, DRG1, DSCR8, DTL, DUS3L, DUSP1, DUSP10, DUSP23, DUSP4, DUSP6, DUSP7,
DVL2, DVL3, DXO, DYNC1I2, DYNC1LI1, DYRK1B, DYRK2, E2F3, EAF2, EAPP, ECD, ECI2, EED, EEF1B2, EEF2, EEIG1, EFCAB11, EFNA1, EFNA4, EFNA5, EFNB1, EFNB3, EFTUD2, EGR1, EIF2AK3,
EIF2B2, EIF2S1, EIF3B, EIF3D, EIF3K, EIF4A1, EIF4E2, EIF5, EIF5A, EIF5B, EIF6, ELK3, ELL, ELMO2, ELOC, ELOVL4, ELOVL6, ELP1, ELP4, ELP5, EMC10, EME1, EMILIN1, EML4, EMP3,
EMX2, ENAH, ENKD1, ENO3, ENO4, ENOX2, ENSA, EPB41, EPHA4, EPHB4, EPM2AIP1, EPRS1, ERG28, ERGIC3, ERH, ESRRA, ESYT1, ETFB, ETFDH, ETV1, EWSR1, EXOSC5, EYA3, EZH2, FAAP24,
FADS1, FAHD1, FAM131B, FAM161A, FAM168A, FAM174C, FAM185A, FAM216A, FAM76B, FARP2, FASN, FBH1, FBXL12, FBXL13, FBXL15, FBXL19, FBXL22, FBXO2, FBXO44, FBXO48, FBXO5, FBXO8, FBXO9, FBXW11, FBXW5,
FDFT1, FDXACB1, FDXR, FEM1A, FEM1B, FERMT2, FERRY3, FGF12, FGF8, FGFR1OP2, FHOD1, FICD, FIG4, FIGN, FIS1, FIZ1, FKBP10, FKBP11, FKBP14, FKTN, FLCN, FLII, FMC1, FN1, FNDC3A,
FNTB, FOS, FOSB, FOXO3, FOXP3, FOXP4, FOXRED1, FRG1, FSCN1, FSCN2, FSTL3, FTL, FTSJ1, FTSJ3, FUS, FXR2, FZD10, FZD2, G0S2, GABARAP, GABARAPL1, GABPA, GABPB2, GADD45G, GAL3ST3,
GALE, GALT, GAMT, GART, GATA3, GATAD2A, GATD1, GBF1, GDE1, GDF9, GDPD1, GET3, GGN, GGT7, GIN1, GIT1, GIT2, GLA, GLB1, GLCCI1, GLI1, GLOD4, GLUL, GLYR1, GMFG,
GNA12, GNB2, GOLGA7, GOLPH3L, GOSR1, GOT1, GOT2, GPALPP1, GPANK1, GPBP1L1, GPC6, GPN1, GPN3, GPR108, GPR137, GPR137B, GPR19, GPX7, GRHPR, GRIK5, GRIP1, GRK4, GRK6, GRN, GSE1,
GSK3A, GSK3B, GSPT1, GSTM5, GSX2, GTF2E1, GTF2F1, GTF2I, GTF3C1, GTF3C2, GTF3C6, GTPBP1, GTPBP2, GTPBP6, GZF1, H1-2, H1-3, H2AC20, H2AZ1, H2BC3, H2BC6, H2BP2, H3-3B, H3C10, H3C11,
H3C2, H3C3, H3C6, H3C8, H4C11, H4C14, H4C6, H4C8, HACL1, HACL2, HADHA, HADHB, HAGH, HAGHL, HAS2, HAUS2, HAX1, HBP1, HCFC1, HCFC1R1, HDAC6, HDDC3, HDGFL2, HDLBP, HEATR1,
HEATR3, HECTD3, HELZ, HEMGN, HERPUD1, HES6, HES7, HEXIM1, HEY1, HIC2, HIGD2A, HINT3, HIP1, HIPK2, HIRIP3, HIVEP1, HLTF, HMG20A, HMG20B, HMGB2, HMGN5, HMMR, HNRNPA1, HNRNPA2B1, HNRNPC,
HNRNPD, HNRNPH1, HNRNPH2, HNRNPL, HNRNPUL1, HOXA1, HOXA2, HOXB3, HRAS, HS2ST1, HS3ST3B1, HSCB, HSD17B10, HSD17B4, HSP90AB1, HSPA13, HSPA14, HSPA2, HSPA5, HSPA8, HSPA9, HSPB6, HTT, HUS1, HUWE1,
HYAL2, HYOU1, ICAM5, ID2, ID3, IDH1, IDH3G, IDI1, IER2, IFIT2, IFRD1, IFT122, IFT20, IFT27, IFT38, IFT80, IGF1R, IGF2BP1, IGF2BP3, IGFBP2, IGFBP4, IGFBP5, IGSF8, IGSF9, IKZF5,
IL17RC, IL23A, ILF3, IMMP1L, IMMT, IMP4, INCA1, INCENP, ING1, ING4, INIP, INO80, INO80B, INPP5F, INPP5K, INPPL1, INSIG1, INSL6, INTS11, INTS3, INTS6L, INTS7, INTS9, IPMK, IPO13,
IRF2, IRF2BP1, IRF2BPL, IRGQ, IRS1, IRX5, ISCU, ISL2, ISLR2, ITGA3, ITIH5, ITM2C, ITPKC, ITPR1, IVNS1ABP, IWS1, JARID2, JMJD4, JOSD1, JUN, KAT7, KATNA1, KATNAL2, KATNB1, KAZALD1,
KBTBD3, KBTBD8, KCNAB2, KCNJ2, KCNN2, KCNU1, KCTD7, KCTD9, KDM3A, KDM4A, KDM5C, KDM6A, KDM6B, KDM8, KHSRP, KIAA0753, KIF13A, KIF1B, KIF20A, KIF24, KIF26B, KIFC2, KLF10, KLF11, KLF13,
KLF16, KLF6, KLF7, KLHDC10, KLHDC3, KLHDC9, KLHL18, KLHL26, KLHL28, KLHL7, KLHL9, KMT2B, KMT5A, KMT5C, KRTCAP2, L3MBTL3, LAMC1, LAMTOR2, LAPTM4A, LARGE1, LARGE2, LARP7, LARS2, LAS1L, LASP1,
LBH, LCA5, LCK, LCMT1, LCN2, LDB1, LENG8, LENG9, LEPROT, LGMN, LIN28B, LIN37, LIN52, LINGO4, LIPE, LLGL2, LMBR1L, LMO4, LNPEP, LNX2, LONP1, LOXL2, LPXN, LRBA, LRCH4,
LRFN4, LRIF1, LRIG1, LRP1, LRP4, LRP8, LRRC24, LRRC42, LRRC45, LRRC56, LSM3, LSM4, LTAP1, LTBP4, LTO1, LUC7L3, LZTS2, M6PR, MACO1, MAD2L1BP, MAD2L2, MAF1, MAFB, MAFF, MAGED2,
MAGI3, MAMSTR, MAN1B1, MAP2K7, MAP3K11, MAP3K12, MAP3K14, MAP3K2, MAP3K6, MAP4K1, MAP6, MAP7D1, MAPK7, MAPKAPK3, MAPRE2, MARCKS, MARK2, MARS1, MAT2B, MAX, MBD3, MBD6, MBLAC2, MBOAT7, MC4R,
MCCC1, MCM2, MCM4, MCM6, MCOLN1, MCRIP2, MCRS1, MDK, ME2, MED19, MED20, MED25, MED31, MEF2B, MEF2D, MEIS1, MEPCE, MESD, MEST, METTL26, METTL4, MFN2, MFSD11, MFSD12, MGAT1,
MGRN1, MGST3, MICAL1, MICOS13, MIDN, MIEF2, MIS12, MIS18A, MIX23, MLH1, MLLT10, MLLT11, MLLT6, MLST8, MLX, MMAB, MMACHC, MMGT1, MMUT, MND1, MNT, MOB1A, MON1B, MORF4L1, MOSPD3,
MPDU1, MPLKIP, MPND, MPP2, MPST, MRE11, MRPL13, MRPL15, MRPL18, MRPL27, MRPL34, MRPL37, MRPL51, MRPS12, MRPS14, MRPS18B, MRRF, MSH3, MSH5, MSRB1, MSRB2, MTBP, MTERF2, MTF2, MTFMT,
MTFP1, MTHFD1, MTHFD2, MTRFR, MUC1, MUS81, MVB12A, MVD, MVK, MXD4, MXI1, MYCL, MYCN, MYD88, MYG1, MYH10, MYL11, MYL12B, MYL4, MYL6B, MYNN, MYPOP, MZF1, NAA38, NAA50,
NAB2, NAPA, NARF, NASP, NAT10, NAT14, NBR1, NCAM1, NCAPD2, NCAPD3, NCBP3, NCOA5, NCOR2, NDC80, NDE1, NDEL1, NDUFA10, NDUFA13, NDUFA2, NDUFAF3, NDUFB10, NDUFB6, NDUFS1, NDUFS8, NDUFV3,
NECTIN2, NECTIN4, NEFL, NEGR1, NEK2, NEK8, NFATC2IP, NFATC3, NFATC4, NFE2L1, NFE2L2, NFIA, NFIC, NFX1, NFYA, NGDN, NHP2, NIBAN2, NLGN2, NLGN3, NLK, NMT1, NMT2, NNT, NOA1,
NOG, NOL6, NOLC1, NONO, NOP14, NOP16, NOPCHAP1, NOTCH4, NPC2, NPHP4, NPM3, NR2F1, NR2F2, NR4A2, NR6A1, NREP, NRN1, NRP1, NRTN, NSUN2, NSUN4, NT5C3A, NT5M, NTMT1, NUB1,
NUCB2, NUCLEOLIN, NUDCD1, NUDCD2, NUDT16L1, NUDT18, NUDT5, NUMBL, NUP133, NUP153, NUP50, NUP58, NUP62, NUP85, NUP88, NUSAP1, NWD1, NXN, NXPH3, OARD1, OAT, OAZ1, ODAD3, OGDH, OGFOD1,
OGG1, OLFML3, OPA3, ORAI3, ORC6, ORMDL3, OSER1, OSR2, OTX1, P3H4, PA2G4, PABPN1, PAF1, PAFAH1B3, PAFAH2, PAGR1, PAICS, PAIP2, PAK4, PAN2, PANK4, PARD6A, PARP11, PARP3, PARVA,
PASK, PATZ1, PAX3, PAXIP1, PAXX, PBX2, PBX4, PCBP1, PCBP4, PCCB, PCDH10, PCDH17, PCDH18, PCDH7, PCF11, PCGF1, PCGF2, PCMT1, PCMTD2, PCNA, PCNX3, PCNX4, PCYOX1L, PDCD10, PDCL,
PDCL3, PDE12, PDE4DIP, PDE6D, PDGFRA, PDK2, PDP2, PDXDC1, PEAK1, PEF1, PEG3, PELO, PER1, PEX16, PEX5, PFDN2, PFKFB2, PFKFB3, PFKFB4, PFKL, PFN1, PGM2, PGM2L1, PHF10, PHF12,
PHF13, PHF23, PHF5A, PHKG2, PHOSPHO2, PHPT1, PIAS3, PIAS4, PIDD1, PIF1, PIGF, PIGL, PIGO, PIGT, PIK3R2, PIK3R3, PIM1, PIM3, PIMREG, PIN1, PINX1, PIP4K2B, PIP4K2C, PIP4P1, PIP5K1B,
PITPNC1, PITX3, PKD2L2, PKNOX2, PLA2G12A, PLA2G6, PLAA, PLAGL2, PLCB3, PLEKHA8, PLEKHG2, PLEKHH3, PLEKHJ1, PLEKHO2, PLIN3, PLRG1, PLS3, PLSCR3, PLXDC1, PLXNA2, PMPCB, PMS2, PNKD, PNO1, PNPLA6,
POC1A, POGLUT2, POLD2, POLD3, POLE3, POLN, POLR1G, POLR2A, POLR2B, POLR2H, POLR3K, POMT1, POP7, POU2F1, POU3F3, PPDPF, PPM1A, PPM1B, PPM1D, PPM1K, PPME1, PPOX, PPP1CB, PPP1R10, PPP1R13L,
PPP1R14B, PPP1R15B, PPP1R3F, PPP1R7, PPP1R8, PPP2R1A, PPP2R3C, PPP2R5B, PPP6R1, PPP6R3, PPT2, PRCC, PRCP, PRDX2, PREPL, PRKAB2, PRKAG1, PRKAR1A, PRKCE, PRKCI, PRKCSH, PRKDC, PRMT2, PRPF31, PRPF4,
PRPF40A, PRPF8, PRR11, PRR14, PRRC2A, PRRT1, PRRX1, PRX, PSAP, PSENEN, PSMA1, PSMA5, PSMB10, PSMB3, PSMB6, PSMC5, PSMD10, PSMD12, PSMD13, PSME2, PSME3IP1, PSPC1, PSRC1, PTBP1, PTCD1,
PTCD3, PTCH1, PTEN, PTGES2, PTMA, PTPN12, PTPRG, PTRH1, PUF60, PUS10, PUS3, PYM1, QDPR, QPCTL, QRICH1, R3HCC1L, R3HDM1, RAB11B, RAB1A, RAB1B, RAB25, RAB30, RAB43, RAB5A, RAB8A,
RAB8B, RABAC1, RABEP2, RABIF, RABL3, RACK1, RAD51AP1, RAD9A, RAI14, RALB, RALBP1, RANBP1, RANBP10, RANBP9, RAP2A, RAP2B, RASA4, RASSF3, RBBP4, RBBP9, RBL2, RBM14, RBM39, RBM4, RBM48,
RBMX, RBPMS2, RCHY1, RCOR1, RDM1, RETREG3, RFK, RFX5, RFXANK, RGMA, RGMB, RGS9BP, RHBDD3, RHEB, RHEBL1, RHOA, RHOQ, RIC8A, RIC8B, RIN3, RITA1, RMC1, RMND5A, RNASET2, RND1,
RND2, RNF122, RNF126, RNF13, RNF130, RNF145, RNF167, RNF24, RNF31, RNF32, RNF38, RNF4, RNF44, RNF5, RNF6, RNPS1, ROCK1, RPA3, RPAIN, RPGRIP1, RPL10, RPL18, RPL19, RPL3, RPL36,
RPL39, RPL4, RPLP1, RPLP2, RPP14, RPP40, RPRD1B, RPS12, RPS16, RPS19, RPS25, RPS27A, RPS5, RPS6KA2, RPS9, RPTOR, RPUSD1, RPUSD2, RRAS, RREB1, RRM2, RRP7A, RRP9, RS1, RSPRY1,
RSU1, RTF2, RTKN, RTN3, RTN4, RTTN, RUMY1, RUNX1, SAA3P, SACM1L, SALL1, SAMD4B, SAP130, SAP30, SARM1, SARS1, SARS2, SART3, SASS6, SBK1, SCAMP1, SCAMP2, SCAMP3, SCLY, SCN2B,
SCNM1, SDF2, SDHA, SEC11A, SEC11C, SEC23A, SEC23B, SEC61B, SELENOH, SELENOI, SELENOS, SEMA5B, SEMA6A, SENP8, SEPTIN2, SERINC1, SERINC2, SERPINI1, SERTAD1, SERTAD3, SESN2, SESN3, SET, SF1, SF3A2,
SF3B2, SFPQ, SFSWAP, SFXN3, SFXN5, SGF29, SGTA, SH3BP4, SH3BP5L, SHARPIN, SHC1, SHC3, SHISA3, SHKBP1, SHMT2, SHOC2, SHPK, SIL1, SIN3A, SINHCAF, SIRT3, SIX5, SKA2, SKAP2, SKIL,
SLBP, SLC16A13, SLC16A6, SLC19A1, SLC19A2, SLC25A11, SLC25A23, SLC25A25, SLC25A28, SLC25A35, SLC25A37, SLC25A42, SLC25A51, SLC25A6, SLC26A6, SLC27A1, SLC2A4, SLC31A1, SLC33A1, SLC33A2, SLC35A4, SLC35B1, SLC39A10, SLC3A2, SLC41A3,
SLC43A2, SLC4A2, SLC6A8, SLC6A9, SLC9D1, SLX1B, SLX4IP, SMAD4, SMAD6, SMAD7, SMARCA2, SMARCC1, SMARCD3, SMC1A, SMC2, SMC3, SMC4, SMCR8, SMDT1, SMG6, SMG7, SMIM7, SMUG1, SNAI1, SNAP23,
SNAP25, SNAP47, SNAPC5, SNRNP35, SNRNP70, SNRPA, SNRPD2, SNUPN, SNX12, SNX32, SOCS1, SOCS2, SOCS3, SON, SORCS3, SOX12, SOX4, SP1, SPA17, SPAG1, SPAG7, SPAG8, SPHK2, SPNS1, SPOP,
SPRED2, SPRED3, SPRY2, SPRY4, SPSB2, SPTLC2, SPTY2D1, SRD5A1, SREBF1, SREBF2, SRF, SRPRA, SRRM4, SRSF1, SRSF2, SRSF5, SRSF6, SRSF7, SSBP3, SSMEM1, ST13, ST3GAL1, ST7L, STAB1, STAP2,
STARD4, STIM1, STIP1, STK35, STK40, STMN1, STRA13, STRN4, STT3A, STUB1, STX16, STX17, STX4, STX5, SUFU, SUGCT, SUGP1, SUGP2, SUGT1, SUMF2, SUPT4H1, SUPV3L1, SUSD6, SWT1, SYNGR1,
SYNGR4, SYPL1, SYT1, SYVN1, TAB1, TACC3, TADA3, TAF8, TAFAZZIN, TAGAP, TALDO1, TAMALIN, TANC1, TARBP2, TBC1D10B, TBC1D13, TBC1D17, TBC1D23, TBC1D24, TBCB, TBCE, TBCK, TBL1X, TBL2, TBX6,
TCEAL1, TCEAL8, TCEANC2, TCF19, TCF25, TCF3, TCF7L2, TCP1, TCP11L2, TCTA, TDP1, TDRD1, TEDC1, TEPSIN, TERF1, TESK1, TESK2, TFAP4, TFB1M, TFCP2, TFG, TFPT, TFRC, TGFBR1, TGFBRAP1,
TGIF1, TGIF2, THAP11, THAP2, THAP7, THBS3, THNSL1, THOC6, THOP1, THRAP3, TIAL1, TICAM1, TIMD4, TIMM10B, TIMM13, TIMM21, TIMM22, TIMM9, TK1, TKT, TLCD1, TLE1, TLE3, TLN1, TLNRD1,
TLX2, TMBIM6, TMED10, TMED9, TMEM106B, TMEM107, TMEM109, TMEM129, TMEM138, TMEM143, TMEM147, TMEM151A, TMEM167B, TMEM201, TMEM209, TMEM218, TMEM252, TMEM41B, TMEM43, TMEM59, TMEM67, TMEM69, TMEM70, TMEM80, TMEM87A,
TMTC2, TMTC3, TMX1, TMX2, TNFAIP1, TNFAIP8, TNFRSF12A, TNPO2, TNRC18, TNRC6B, TOB1, TOB2, TOM1L2, TOMM40, TOMM70, TONSL, TOP2A, TOP2B, TOP3A, TOPORS, TOX, TP53, TP53I13, TPGS1, TPI1,
TPM4, TPP1, TPP2, TPPP3, TPR, TPRA1, TRAF7, TRAPPC13, TRAPPC3, TRAPPC4, TRIB1, TRIM23, TRIM27, TRIM28, TRIM32, TRIM45, TRIM46, TRIM7, TRIP10, TRIR, TRIT1, TRMT10A, TRMT112, TRMT1L, TRO,
TSEN34, TSLIG1, TSLIG3A, TSNAXIP1, TSPAN31, TSSC4, TSSK6, TST, TTBK1, TTC16, TTC41P, TTLL1, TUBA1C, TUBB, TUBB2B, TUBB4B, TUBG1, TXLNA, TXN2, TXNDC12, TXNDC17, TXNDC9, TYW2, U2AF1L4, U2AF2,
UAP1L1, UBA1, UBA5, UBAP2, UBAP2L, UBB, UBC, UBE2B, UBE2C, UBE2D3, UBE2H, UBE2I, UBE2K, UBE2L6, UBE2T, UBE4A, UBL5, UBN1, UBQLN4, UBR2, UBTF, UBXN6, UCHL1, UHRF1, UNC45A,
UNK, UQCR10, UQCRQ, UROD, USB1, USE1, USP1, USP11, USP22, USP29, USP3, USP38, USP47, USP5, USPL1, UTP18, UTP3, UVRAG, UXS1, VASP, VAT1, VCP, VCPIP1, VGLL4, VIM,
VIPAS39, VKORC1L1, VMA22, VMAC, VPS26A, VPS26C, VPS35, VPS37C, VPS37D, VPS72, VRK3, VTN, WARS2, WASF1, WBP1, WBP11, WBP2, WDCP, WDR12, WDR13, WDR59, WDR75, WFS1, WHR1, WIF1,
WIPF2, WIPI1, WIPI2, WLS, WNK1, WNT5A, WNT7B, WSB1, WWTR1, XAB2, XKR5, XPC, XRCC3, XRCC6, XRN2, YIF1A, YJU2, YJU2B, YOD1, YPEL3, YPEL4, YWHAE, YWHAZ, ZBED3, ZBTB21,
ZBTB45, ZBTB5, ZBTB6, ZBTB7B, ZC2HC1C, ZC3H3, ZCCHC14, ZCWPW1, ZDHHC16, ZDHHC24, ZDHHC5, ZEB2, ZER1, ZFC3H1, ZFP1, ZFP36L1, ZFP36L2, ZFP91, ZFR, ZFTRAF1, ZFYVE1, ZFYVE19, ZFYVE21, ZIC2, ZIC5,
ZKSCAN5, ZMAT5, ZMIZ1, ZMYM3, ZMYND8, ZNF143, ZNF146, ZNF184, ZNF207, ZNF22, ZNF248, ZNF260, ZNF263, ZNF274, ZNF317, ZNF319, ZNF324, ZNF394, ZNF414, ZNF436, ZNF438, ZNF444, ZNF446, ZNF467, ZNF471,
ZNF473, ZNF496, ZNF503, ZNF519, ZNF524, ZNF526, ZNF565, ZNF566, ZNF567, ZNF574, ZNF585A, ZNF622, ZNF665, ZNF672, ZNF687, ZNF689, ZNF691, ZNF692, ZNF761, ZNF790, ZNF91, ZNHIT1, ZPBP2, ZSCAN21, ZSWIM4,
ZWILCH, ZWINT

Link: http://www.ncbi.nlm.nih.gov/gene/595
